GO term: hormone transport
Species: Rattus norvegicus
Database: Gene Ontology annotations
Description: The directed movement of hormones into, out of or within a cell, or between cells, by means of some agent such as a transporter or pore.
Identifier: GO:0009914
Parent terms: is a transport; is a regulation of hormone levels
Child terms with annotated genes: hormone secretion (107); thyroid hormone transport (14)
Aspect: biological process
Evidence codes: IDA direct assay; IMP mutant phenotype; ISO sequence orthology

Genes annotated directly (3):
- Abcb1a (ATP binding cassette subfamily B member 1A): involved in, IDA PMID:16545584
- Slc16a2 (solute carrier family 16 member 2): involved in, IMP PMID:12871948
- Slc22a30 (solute carrier family 22 member 30): involved in, ISO

Further genes annotated to more specific terms (117):
Ptprn, Syt13, Agt, Edn3, Cckar, Raf1, Slco4a1, Rims2, Cyb5r4, Slc7a5, Trpv4, Pdx1, Myo5a, Trpv6, Neurod1, Ccdc186, Tacr2, Gata3, Glp1r, Fam3a, Fshr, Hmga1, Npff, Mafa, Rab1a,
Cartpt, Fzd4, Rbm4, Syt7, Snord34, Ltbp4, Hnf1a, Slco6c1, Jagn1, Slc7a8, Adora3, Prkaca, Rab3a, Snap25, Smad2, Slc30a8, Vamp2, Mc4r, Slc16a10, Lep, Edn1, Fam3b, Tmf1, Snap23, Ghsr,
Gpr119, Stx1a, Crym, Rab11fip2, Ffar4, Fshb, Slc17a4, Il6, Hnf1b, Ghrh, Fkbp1b, Rab44, Tubb1, Slc18a2, Cplx1, Cga, Syt4, Snapin, Slc3a2, Dgat1, Stxbp3, Park7, Vip, Snord35a, Pclo,
Ywhaz, Slco1a5, Cacna1c, Selenot, Snx19, Btk, Ptprn2, Smpd3, Cltrn, Cpe, Acvr2b, Wnk4, Cdk16, Cplx3, Abcc2, Vgf, Slco1c1, Inhba, Tor2a, Abcb1b, Lyn, Niban2, Serpina7, Rapgef4, Snord33,
Htt, Anxa1, Rab11fip5, Tbx3, Ildr2, Kcnq1, Foxd1, Rab11b, Il1rn, Ecrg4, Adcyap1, Selenom, Ube2q1, Pomc, Exoc3l1, Ffar1, Aqp1
